Renal artery atherosclerosis
Homo sapiens, Human Phenotype Ontology gene annotations

An atherosclerotic lesion located in the renal artery.

Identifier: HP:0031684
Parent terms: is a Abnormal renal artery morphology

Genes with this phenotype in their diseases (1):
- PNPLA2 (patatin like domain 2, triacylglycerol lipase): Primary triglyceride deposit cardiomyovasculopathy (ORPHA:565612, occasional)
